# PMC10362029-41598 2023 35401 MOESM3 ESM.pdf-12-ZNF207 ZNF207

Organism: Homo sapiens
Source: Enrichr library Rummagene transcription factors
Set type: gene sets mined from supplementary tables of open-access papers
Resource: https://rummagene.com/

Genes (29):
- CREBBP (CREB binding lysine acetyltransferase)
- GSK3B (glycogen synthase kinase 3 beta)
- HDAC1 (histone deacetylase 1)
- HDAC2 (histone deacetylase 2)
- ORC2 (origin recognition complex subunit 2)
- ORC3 (origin recognition complex subunit 3)
- ORC4 (origin recognition complex subunit 4)
- ORC5 (origin recognition complex subunit 5)
- ORC6 (origin recognition complex subunit 6)
- RBX1 (ring-box 1)
- SKP1 (S-phase kinase associated protein 1)
- SMAD2 (SMAD family member 2)
- SMAD3 (SMAD family member 3)
- SMAD4 (SMAD family member 4)
- ZNF268 (zinc finger protein 268)
- ZNF318 (zinc finger protein 318)
- ZNF324 (zinc finger protein 324)
- ZNF324B (zinc finger protein 324B)
- ZNF484 (zinc finger protein 484)
- ZNF503 (zinc finger protein 503)
- ZNF655 (zinc finger protein 655)
- ZNF703 (zinc finger protein 703)
- ZNF830 (zinc finger protein 830)
- ZNRD2 (zinc ribbon domain containing 2)
- ZPR1 (ZPR1 zinc finger)
- ZW10 (zw10 kinetochore protein)
- ZWILCH (zwilch kinetochore protein)
- ZWINT (ZW10 interacting kinetochore protein)
- ZZZ3 (zinc finger ZZ-type containing 3)

Study: PMC10362029
